Organism: Homo sapiens
Source: Gene Ontology annotations
Aspect: molecular function
Evidence codes: IBA biological aspect of ancestor; IDA direct assay; IEA electronic annotation; IPI physical interaction; NAS non-traceable author statement

Genes annotated directly (8):
- SHH (sonic hedgehog signaling molecule): enables, IDA PMID:11472839; IDA PMID:8906787; IBA; IEA
- PTCH1: enables, IEA
- SMO (smoothened, frizzled class receptor): enables, IPI with PTCH1 PMID:9811851; IPI with PTCH2 PMID:9811851; IBA
- DHH (desert hedgehog signaling molecule): enables, IDA PMID:11472839; IDA PMID:33063110; IBA; IEA
- IHH (Indian hedgehog signaling molecule): enables, IDA PMID:11472839; IBA; IEA
- CAV1 (caveolin 1): enables, NAS PMID:11278759
- CCNB1 (cyclin B1): enables, IPI with PTCH1 PMID:11331587
- BBS1 (Bardet-Biedl syndrome 1): enables, IPI with PTCH1 PMID:22228099; IBA

GO term: patched binding
Binding to a patched (ptc) protein, a receptor for hedgehog proteins.
Identifier: GO:0005113
Synonyms: ptc binding
Parent terms: is a signaling receptor binding
